Pathway: protease mediated signaling via protease-activated receptor 4
Species: Rattus norvegicus
Database: Rat Genome Database Pathway Ontology annotations
Description: Protease-activated receptor 4 (PAR4/F2RL3) is primarily a target of coagulation factor 2, thrombin, but other proteases can prompt or disarm it. PAR4 signaling plays important roles in the inflammatory response.
Identifier: PW:0002609
Parent terms: is a protease mediated signaling pathway
Evidence codes: ISO sequence orthology

Genes annotated directly (2):
- F2 (coagulation factor II, thrombin): ISO PMID:27126649
- F2rl3 (F2R like thrombin or trypsin receptor 3): ISO PMID:27126649
